JRKL (Homo sapiens): relations recorded in curated interaction databases

JRKL interacts with CEP83 (IntAct/BioGRID) [PMID 26496610]; DCAF10 (IntAct/BioGRID) [PMID 26496610]; FANCD2 (IntAct/BioGRID) [PMID 26496610]; H4C1 (BioGRID) [PMID 30804502]; H4C11 (BioGRID) [PMID 30804502]; H4C12 (BioGRID) [PMID 30804502]; H4C13 (BioGRID) [PMID 30804502]; H4C14 (BioGRID) [PMID 30804502]; H4C15 (BioGRID) [PMID 30804502]; H4C16 (BioGRID) [PMID 30804502]; H4C2 (BioGRID) [PMID 30804502]; H4C3 (BioGRID) [PMID 30804502]; H4C4 (BioGRID) [PMID 30804502]; H4C5 (BioGRID) [PMID 30804502]; H4C6 (BioGRID) [PMID 30804502]; H4C8 (BioGRID) [PMID 30804502]; H4C9 (BioGRID) [PMID 30804502]; HNF4A (BIND) [PMID 14988562]; LETMD1 (IntAct/BioGRID) [PMID 26496610]; MAX (BIND) [PMID 12808131]; MKI67 (IntAct/BioGRID) [PMID 26949251]; MYC (BIND) [PMID 12808131]; TIGD2 (IntAct/BioGRID) [PMID 26496610].